Organism: Homo sapiens
Source: Enrichr library Rummagene signatures
Set type: gene sets mined from supplementary tables of open-access papers
Resource: https://rummagene.com/

Labelled up (962):
ABI3, ABI3BP, ACAN, ACOX3, ACTN1, ADAM12, ADAM17, ADAM9, ADAMTS12, ADAMTS16, ADAMTS2, ADAP2, ADCY2, ADCY7, ADD3, ADGRA2, ADGRE1, ADGRG2, AEBP1, AHNAK, AICDA, AIF1, AK1, AKNA, ALPK1,
ALX3, AMZ1, ANGPT1, ANGPT4, ANGPTL4, ANTXR1, ANTXR2, ANXA2, ANXA2P2, ANXA8, ANXA8L1, AOAH, AP1S2, APBB1IP, APOE, APOL6, AR, ARHGAP15, ARHGAP22, ARHGAP25, ARHGAP30, ARHGAP45, ARHGAP6, ARHGAP9, ARL11,
ARRB2, ARSK, ARTN, ASAP3, ASB2, ASPN, ATP10A, AVPR1A, AXL, B3GNT3, B3GNT8, BACE1, BANK1, BATF2, BCL6, BGN, BHLHE41, BICC1, BLK, BLTP3B, BMAL1, BMP1, BMP15, BMP2, BMPER,
BNC2, BPGM, BTK, BTLA, C1QA, C1QB, C1QC, C1QTNF2, C1QTNF3, C1R, C2, C3, C3AR1, C5AR1, CACNA1G, CALCRL, CALD1, CAMTA2, CBFA2T3, CBX6, CBX7, CCDC102A, CCDC121, CCDC126, CCDC68,
CCDC70, CCDC80, CCK, CCL1, CCL11, CCL13, CCL17, CCL18, CCL2, CCL3, CCL3L1, CCL3L3, CCL4, CCL4L1, CCL4L2, CCL5, CCL7, CCL8, CCN1, CCN2, CCN4, CCN5, CCNB3, CCR1, CCR2,
CCR5, CCR6, CCR7, CD180, CD2, CD200R1, CD200R1L, CD22, CD248, CD276, CD300E, CD302, CD33, CD37, CD3D, CD3G, CD40, CD47, CD48, CD52, CD53, CD5L, CD6, CD63, CD68,
CD69, CD7, CD74, CD79B, CD80, CD83, CD84, CD86, CD8A, CD8B, CD8B2, CD96, CDC42EP3, CDC50A, CDH11, CDON, CFD, CFP, CH25H, CHAD, CHD9, CHIT1, CHPF, CHRM1, CHST12,
CIITA, CILP, CKAP4, CLEC11A, CLEC5A, CLEC9A, CNR2, CNRIP1, COL10A1, COL11A1, COL12A1, COL1A1, COL1A2, COL24A1, COL2A1, COL3A1, COL4A6, COL5A1, COL5A2, COL5A3, COL6A1, COL6A2, COL8A1, COL8A2, COLEC12,
COLGALT1, CORO1A, CP, CPEB1, CPT1A, CPXM1, CPXM2, CRABP1, CREB3L2, CRIP1, CRLF1, CRLF2, CRTAC1, CRTAP, CSF1R, CSGALNACT1, CSGALNACT2, CSN1S1, CSRP2, CST3, CTSB, CTSC, CTSD, CTSF, CTSH,
CTSK, CTSS, CTSW, CTTN, CX3CL1, CXCL16, CXCL9, CXCR3, CXCR5, CXCR6, CYB5R3, CYBB, CYGB, CYLD, CYP26A1, CYP2R1, CYP7B1, CYS1, CYSLTR1, CYTH4, CYTIP, DCLK1, DCLRE1C, DCN, DDAH1,
DDR2, DENND1C, DENND4A, DIO2, DIO3, DKK2, DKK3, DNAJC1, DNM1, DOCK2, DOK3, DPT, DSE, DSEL, ECM1, EDIL3, EFNA5, EHBP1L1, ELK3, ELN, EMILIN1, EMP1, EMP3, ENC1, ENDOD1,
ENOX1, EOMES, EPSTI1, EPYC, ERCC2, ERG, ESR1, EVI2A, EVI2B, EXOC3L2, EXT1, EXTL2, F2RL1, FAP, FAS, FASLG, FAT1, FBLN2, FBLN5, FBLN7, FBN1, FBXL8, FCER1A, FCER1G, FCGR1A,
FCGR1BP, FCGR2A, FCGR2B, FCGR2C, FCGRT, FCMR, FCRL1, FCRL2, FCRLA, FGF18, FGF2, FGL2, FGR, FKBP10, FKBP14, FKBP7, FKBP9, FLI1, FLT3, FMN1, FMNL1, FMOD, FN1, FNDC1, FNDC3B,
FOXI1, FOXP3, FOXS1, FRK, FST, FSTL1, FUT7, FXYD5, FXYD6, FXYD6P3, FZD1, FZD2, FZD6, FZD8, GADD45B, GAL3ST4, GALNT2, GALR2, GAS6, GCC1, GDF10, GDF3, GDF9, GFRA1, GIMAP1,
GIMAP4, GIMAP7, GJA1, GLIPR1, GLIPR1L2, GLT8D1, GNA14, GNG11, GNGT2, GNS, GPATCH1, GPC1, GPER1, GPR171, GPR183, GPR33, GPR34, GPR35, GPR68, GPR82, GPR84, GPX3, GRB14, GREM2, GRIA3,
GRK5, GSG1L, GSN, GULP1, GZMK, HACD3, HACD4, HCK, HCLS1, HCST, HEATR5B, HEXA, HEXB, HFE, HIC1, HMCN1, HOXC6, HOXD3, HP, HP1BP3, HPGD, HPR, HPS1, HSD11B1, HSF4,
HTR2B, HTRA1, HTRA3, HVCN1, IBSP, IDS, IFNG, IFNGR1, IGFALS, IGFBP4, IGFBP5, IGFBP6, IGFBP7, IGSF10, IGSF6, IKZF2, IL10RA, IL12B, IL16, IL17RA, IL18R1, IL1B, IL1R1, IL21R, IL23R,
IL2RA, IL2RB, IL2RG, IL33, IL4R, IL6ST, IL7R, IMPG2, INPP5D, IRAK4, IRF5, IRF8, IRX1, ISLR, ITGA11, ITGAE, ITGAM, ITGB2, ITGB5, ITGB7, ITGBL1, ITM2A, ITM2B, JCHAIN, KAT6A,
KCNA6, KCNJ15, KCNS1, KCNS3, KCTD11, KCTD12, KDELR3, KIF1B, KIF26B, KIF9, KIFAP3, KIRREL1, KISS1R, KLF2, KLHL1, KLHL30, KLHL6, KLRC4-KLRK1, KLRD1, KLRG1, KLRK1, L3MBTL3, LAG3, LAIR1, LAIR2,
LAMB3, LAPTM4A, LAPTM5, LAT2, LAX1, LAYN, LCP2, LEP, LGALS1, LGI4, LGMN, LGR5, LHFPL2, LHFPL6, LIMA1, LIME1, LMCD1, LOX, LOXL1, LOXL3, LOXL4, LPAR1, LPXN, LRIG3, LRIT1,
LRP1, LRPAP1, LRRC17, LRRC25, LRRC9, LRRFIP1, LRRK1, LST1, LTA, LTB, LTBP2, LTBP3, LUM, LY86, LY9, LYL1, LYNX1, LYNX1-SLURP2, MAFB, MAMDC2, MAN1C1, MANBA, MAP3K14, MARCKS, MATN4,
MCOLN2, MCTP1, MCUB, MDFIC, MEFV, MEGF10, MEOX2, MFAP3, MFAP4, MFAP5, MFGE8, MGA, MGAT1, MGP, MICAL2, MICOS10-NBL1, MLH3, MME, MMP10, MMP11, MMP12, MMP13, MMP19, MMP25, MMP3,
MMRN1, MOXD1, MPEG1, MRC1, MRC2, MRGPRF, MRPL33, MS4A1, MS4A7, MSC, MSN, MSRB3, MTCH1, MTMR7, MUC20, MX1, MX2, MXRA7, MXRA8, MYD88, MYO1F, MYO1G, MYO7A, MYO9B, MYOF,
NAAA, NAGLU, NAT14, NBEAL1, NBL1, NCF1, NCF1B, NCF1C, NCKAP1L, NCR1, NDEL1, NEBL, NEURL3, NFAM1, NFATC1, NFIC, NFKBID, NKD2, NKG7, NLRC3, NLRC4, NLRP3, NNMT, NOX4, NPAS2,
NPTN, NRROS, NSMAF, NT5E, NTN4, NTNG1, NUAK1, NUMBL, NUPR1, OAS3, OGN, OLFM1, OLFML3, OLR1, OMD, OOSP1, ORAI3, OSBPL3, OSBPL5, OSGIN2, OSM, OSMR, OVCH2, P2RY10, P2RY12,
P2RY13, P2RY6, P3H3, PALLD, PAM, PARP11, PARP14, PARP3, PARP4, PARP8, PAX1, PCDHB11, PCDHB12, PCDHB14, PCDHB7, PCDHGA7, PCOLCE, PCOLCE2, PCSK5, PDCD1, PDCD1LG2, PDE11A, PDE4D, PDGFB, PDGFD,
PDGFRA, PDGFRB, PDGFRL, PDLIM2, PDPN, PFKFB4, PI16, PIK3AP1, PIK3R5, PIP4K2A, PITPNA, PITPNM3, PJA2, PKIB, PLA1A, PLA2G15, PLA2G2D, PLA2G4A, PLAAT1, PLAAT3, PLAU, PLCB2, PLCE1, PLD4, PLEK,
PLEKHA2, PLEKHG1, PLEKHO2, PLOD2, PLS3, PLSCR4, PLXDC2, PODN, POFUT1, POGLUT3, PORCN, POSTN, POU2F2, POU2F3, PPIC, PPM1H, PRDM1, PRELP, PRG4, PROKR2, PROS1, PRR16, PRRX2, PRSS23, PSTPIP1,
PTGER3, PTGIR, PTGIS, PTGS2, PTK2B, PTPN22, PTPRC, PTPRO, PTX3, QKI, RAB11B, RAB31, RAB32, RAB3IL1, RASGEF1C, RASGRP4, RASSF2, RBM5, RBMS1, RECK, REEP5, REG3G, RFTN1, RFTN2, RGL1,
RGS10, RGS14, RGS18, RHOH, RHOJ, RIGI, RIN1, RIPK1, RNASE6, RND3, RNF135, RNF166, RNF180, RPE65, RPGRIP1L, RSAD1, RSPO1, RTN4RL1, RUNX1T1, RUNX2, RUNX3, S100A4, S100A6, SAMD4A, SAMD9L,
SAMHD1, SASH3, SCARA3, SCARF2, SCML4, SCN1B, SCN7A, SCNN1A, SCRG1, SCX, SDC2, SDC3, SDCCAG8, SEC23IP, SEC24D, SELE, SELENOP, SELP, SELPLG, SEMA4D, SEMA7A, SERINC1, SERINC5, SERPINB9, SERPINF1,
SERPING1, SERPINH1, SERTAD4, SFRP2, SFRP4, SH3PXD2B, SHC1, SHOX2, SIAE, SIGLEC6, SIRPA, SKAP1, SKI, SLAMF6, SLAMF7, SLAMF9, SLC11A1, SLC12A4, SLC15A3, SLC16A4, SLC24A3, SLC25A45, SLC26A7, SLC2A10, SLC35A5,
SLC38A10, SLC39A1, SLC39A13, SLC39A14, SLC41A2, SLC66A3, SLC6A2, SLC6A6, SLC7A8, SLC9A9, SLCO3A1, SLFN5, SLIT3, SMOC1, SMOC2, SMPD1, SNAI1, SNAPC5, SNED1, SNX20, SOBP, SOCS1, SOCS5, SOD3, SOX14,
SOX9, SP100, SPI1, SPN, SPON1, SPP1, SPSB1, SRPX, SRPX2, ST8SIA4, STAT4, STEAP4, STING1, STK38L, STON1, STON1-GTF2A1L, STX11, SULF1, SUMF1, SUSD3, SVEP1, SWAP70, SYDE1, SYK, SYT12,
SYT15, SYT15B, SYT8, TANC2, TAP2, TBC1D2B, TBC1D8B, TBX18, TBX21, TCF4, TFPI2, TGFB1I1, TGFB3, TGFBI, TGFBR1, TGFBR2, THBD, THBS2, THBS3, THBS4, THY1, TICAM2, TIFAB, TIMP1, TIMP2,
TIMP3, TIPE2, TIPE3, TLL1, TLR1, TLR7, TLR8, TM4SF1, TMBIM1, TMED10, TMEFF2, TMEM106B, TMEM119, TMEM178A, TMEM190, TMEM43, TNC, TNFRSF11B, TNFRSF13B, TNFRSF17, TNFRSF25, TNFSF11, TNFSF12, TNFSF12-TNFSF13, TNFSF13B,
TNFSF14, TNFSF4, TNFSF8, TNIP3, TNN, TNS3, TPBG, TREM2, TRPM6, TRPV6, TSPAN17, TTLL5, TUBB2A, TWIST1, TWIST2, TYROBP, UHMK1, UNC13D, UNC5B, UNC5CL, VAMP5, VASN, VAV1, VCAM1, VDR,
VEGFC, VGLL3, VIM, VIT, VSX1, WAS, WASF2, WFDC12, WFDC3, WIF1, WLS, WNT11, WNT2, WNT5B, WNT9A, WWP1, WWP2, XCL1, XCL2, XKRX, XPNPEP1, ZBTB3, ZBTB38, ZBTB4, ZC3H12D,
ZEB1, ZEB2, ZFHX3, ZFP14, ZFP36L1, ZFP36L2, ZMYM6, ZMYND15, ZNF260, ZNF638, ZNFX1, ZSWIM6

Gene list: PMC6276789-NIHMS1510876-supplement-2.xlsx-Up In Cdh1ko V other-Up In Cd1- - Pik3Ca Tuors Compared To All Other Mouse Models
Study: PMC6276789
